# smooth muscle cell apoptotic process

Organism: Mus musculus
Source: Gene Ontology annotations
Aspect: biological process
Evidence codes: IDA direct assay

Any apoptotic process in a smooth muscle cell. Smooth muscle consists of non-striated, elongated, spindle-shaped cell found lining the digestive tract, uterus, and blood vessels.

Genes annotated directly (1):
- Map2k4 (mitogen-activated protein kinase kinase 4): involved in, IDA (occurs in vascular associated smooth muscle cell) PMID:24705900

Further genes annotated to more specific terms (1):
- Prnp (prion protein)

Identifier: GO:0034390
Synonyms: apoptosis of smooth muscle cells; programmed cell death of smooth muscle cells by apoptosis; programmed cell death, smooth muscle cells; SMC apoptosis; smooth muscle cell programmed cell death by apoptosis
Parent terms: is a muscle cell apoptotic process
Child terms with annotated genes: vascular associated smooth muscle cell apoptotic process (1)
